Organism: Homo sapiens
Source: Enrichr library DisGeNET
Set type: genes associated with a disease
Resource: https://www.disgenet.org

Genes (201):
ABCB1, ACE, ADAM17, ADM, AGER, AGT, AGTR1, AHSA1, AIMP2, AKT2, ALB, ANGPT2, ATM, ATP5F1B, ATP6AP2, AZGP1, BMP6, BMP7, C5, C5AR1, CABIN1, CAPG, CARD9, CCL2, CCL3,
CCN2, CCN3, CCR1, CD36, CD44, CD46, CDH9, CISH, CLDN16, CLU, CNR1, COL4A3, CREB3L4, CRK, CUX1, CXCL11, CXCL12, CXCR3, CYBB, CYGB, CYP3A5, DCN, DDAH1, DDR1, DECR1,
ECE1, EDN1, EDNRA, EGFR, EGR1, ENG, EPAS1, ETV5, EZR, F2RL1, FAN1, FERMT2, FN1, FOXC1, FOXP3, FUT8, GABPA, GJA1, GLI1, GLI2, GLI3, GLIPR2, GLIS2, GRAP2, HAS2,
HCK, HGF, HIF1A, HIPK2, HPGDS, HPSE, ICAM1, IFNG, IGAN1, IGF2R, IHG1, IL13, IL18, IL4, IL6, ILK, INVS, IRAK3, ITGA2, KL, KRAS, LGALS1, LIMS1, LOX, LPA,
MAPK1, MAPK14, MAPK8, MET, MIR21, MIR214, MIR29C, MIR30C1, MIR30C2, MIR30E, MIR542, MIRLET7B, MMP2, MMP7, MMP9, MRTFA, MSC, MSI1, MSN, MUTYH, MXI1, NCF2, NFE2L2, NFKB1, NR4A1,
NREP, NT5C1A, PDGFRB, PDIA3, PIK3CA, PIK3CB, PIK3CD, PIK3CG, PKD2, PLAT, PLG, PNO1, POLDIP2, PPARGC1A, PPP2CA, PTBP1, PTEN, PTGDR2, PTGDS, RBMS3, RGCC, RGS2, RLN1, RNF19A, RTN1,
S100A4, SCAI, SEMA6A, SERPINE1, SFRP1, SFRP5, SIRT1, SIRT1-AS, SMAD1, SMAD2, SMAD3, SMAD4, SMAD7, SMN1, SMN2, SMURF2, SNAI1, SOCS3, SPHK1, SRRM2, STAT1, STAT3, STAT4, STAT6, STX2,
SYVN1, TBX1, TCF3, TGFB1, TGFBR1, THBS1, THG1L, TICAM2, TIMP1, TLR2, TLR4, TMED7, TMED7-TICAM2, TNC, TNF, TP53, TRAM1, TRPC1, UCP2, VDR, VEGFA, VIM, VPS51, WNT10A, WNT11,
XDH

Set: Renal fibrosis
